GO term: tRNA (adenine(58)-N1)-methyltransferase activity
Species: Canis lupus familiaris
Database: Gene Ontology annotations
Description: Catalysis of the reaction: adenosine(58) in tRNA + S-adenosyl-L-methionine = H+ + N(1)-methyladenosine(58) in tRNA + S-adenosyl-L-homocysteine.
Identifier: GO:0160107
Synonyms: tRNA (adenine(58)-N(1))-methyltransferase activity; tRNA (m(1)A(58)) methyltransferase; tRNA m(1)A(58) methyltransferase
Parent terms: is a tRNA (adenine) methyltransferase activity
Aspect: molecular function
Evidence codes: IBA biological aspect of ancestor; IEA electronic annotation

Genes annotated directly (2):
- A0A8I3NFT6: enables, IEA; IBA
- TRMT61A (tRNA methyltransferase 61A): enables, IEA; IBA
